GO term: UDP-galactose biosynthetic process
Species: Candida albicans SC5314
Database: Gene Ontology annotations
Description: The chemical reactions and pathways resulting in the formation of UDP-D-galactose, a substance composed of D-galactose in glycosidic linkage with guanosine diphosphate.
Identifier: GO:0052574
Synonyms: UDP-alpha-D-galactose biosynthesis; UDP-D-galactopyranose biosynthesis; UDP-D-galactopyranose biosynthetic process; UDP-D-galactose biosynthesis; UDP-D-galactose biosynthetic process; UDP-galactose biosynthesis
Parent terms: is a nucleotide-sugar biosynthetic process; is a UDP-D-galactose metabolic process
Aspect: biological process
Evidence codes: IEA electronic annotation

Genes annotated directly (2):
- GAL10 (bifunctional UDP-glucose 4-epimerase/aldose 1-epimerase): acts upstream of or within, IEA
- GAL7 (UDP-glucose:hexose-1-phosphate uridylyltransferase): acts upstream of or within, IEA
